# ureidoglycolate dehydrogenase activity

Organism: Escherichia coli K-12
Source: Gene Ontology annotations
Aspect: molecular function
Evidence codes: IDA direct assay

Catalysis of the reaction: (S)-ureidoglycolate + NAD(P)+ = oxalureate + NAD(P)H + H+.

Genes annotated directly (1):
- allD (ureidoglycolate dehydrogenase): enables, IDA PMID:10601204; IDA PMID:23284870

Identifier: GO:0009040
Parent terms: is a oxidoreductase activity, acting on the CH-OH group of donors, NAD or NADP as acceptor
